PMC7299312-pgen.1008601.s017.xlsx-Endo I DM DE association-Unnamed 6 DMPK
Homo sapiens, Enrichr library Rummagene kinases

Study: PMC7299312
Set type: gene sets mined from supplementary tables of open-access papers
Resource: https://rummagene.com/

Genes (60):
- ACACA (acetyl-CoA carboxylase alpha)
- ADAMTSL3 (ADAMTS like 3)
- ASZ1 (ankyrin repeat, SAM and basic leucine zipper domain containing 1)
- ATP13A3 (ATPase 13A3)
- BTF3L4 (basic transcription factor 3 like 4)
- C3AR1 (complement C3a receptor 1)
- CDCA2 (cell division cycle associated 2)
- CNR1 (cannabinoid receptor 1)
- CNTN4 (contactin 4)
- CNTN5 (contactin 5)
- CNTNAP2 (contactin associated protein 2)
- COL6A6 (collagen type VI alpha 6 chain)
- DAAM1 (dishevelled associated activator of morphogenesis 1)
- DDOST (dolichyl-diphosphooligosaccharide--protein glycosyltransferase non-catalytic subunit)
- DKK2 (dickkopf Wnt signaling pathway inhibitor 2)
- DLX2 (distal-less homeobox 2)
- DNASE1L1 (deoxyribonuclease 1 like 1)
- DPPA2 (developmental pluripotency associated 2)
- EFHC2 (EF-hand domain containing 2)
- ETFBKMT (electron transfer flavoprotein subunit beta lysine methyltransferase)
- FAIM (Fas apoptotic inhibitory molecule)
- FARSB (phenylalanyl-tRNA synthetase subunit beta)
- FAXC (failed axon connections homolog, metaxin like GST domain containing)
- FMO1 (flavin containing dimethylaniline monoxygenase 1)
- HNF4G (hepatocyte nuclear factor 4 gamma)
- IL13RA2 (interleukin 13 receptor subunit alpha 2)
- JAKMIP1 (janus kinase and microtubule interacting protein 1)
- KATNAL2 (katanin catalytic subunit A1 like 2)
- KCTD6 (potassium channel tetramerization domain containing 6)
- LNX2 (ligand of numb-protein X 2)
- LYPLAL1 (lysophospholipase like 1)
- MAP3K4 (mitogen-activated protein kinase kinase kinase 4)
- MIDN (midnolin)
- MINPP1 (multiple inositol-polyphosphate phosphatase 1)
- NKAIN2 (sodium/potassium transporting ATPase interacting 2)
- NMU (neuromedin U)
- NOX1 (NADPH oxidase 1)
- OLA1 (Obg like ATPase 1)
- OSBPL8 (oxysterol binding protein like 8)
- OSTN (osteocrin)
- PCDHGA1 (protocadherin gamma subfamily A, 1)
- PCDHGA6 (protocadherin gamma subfamily A, 6)
- PCDHGA7 (protocadherin gamma subfamily A, 7)
- PDSS2 (decaprenyl diphosphate synthase subunit 2)
- POLK (DNA polymerase kappa)
- PRKG1 (protein kinase cGMP-dependent 1)
- PTBP1 (polypyrimidine tract binding protein 1)
- RDM1 (RAD52 motif containing 1)
- RETREG1 (reticulophagy regulator 1)
- RICTOR (RPTOR independent companion of MTOR complex 2)
- SELENOH (selenoprotein H)
- SLC25A13 (solute carrier family 25 member 13)
- SLC2A13 (solute carrier family 2 member 13)
- STK38L (serine/threonine kinase 38 like)
- STT3B (STT3 oligosaccharyltransferase complex catalytic subunit B)
- TSC22D2 (TSC22 domain family member 2)
- TSGA10 (testis specific 10)
- UNC79 (unc-79 subunit of NALCN channel complex)
- ZFYVE16 (zinc finger FYVE-type containing 16)
- ZNF280C (zinc finger protein 280C)
